Phenotype: C lineage variant
Species: Caenorhabditis elegans
Database: WormBase phenotype annotations
Description: The descendants of the C blastomere exhibit altered developmental programs compared to their counterparts in control animals.
Identifier: WBPhenotype:0000832
Parent terms: is a cell physiology phenotype; is a embryonic cell lineage variant

Genes whose perturbation gives this phenotype (7):
- cdc-25.2 (M-phase inducer phosphatase;M-phase inducer phosphatase cdc-25.2): (allele) WBPaper00002773
- gsk-3 (Glycogen synthase kinase-3): (RNAi) WBPaper00026924
- lit-1 (Serine/threonine kinase NLK): (allele) WBPaper00002946
- pie-1 (Pharynx and intestine in excess protein 1): (allele) WBPaper00001584
- Y39G10AR.11 (TPR_MLP1_2 domain-containing protein): (RNAi) WBPaper00026924
- Y18D10A.29 (ncRNA): (RNAi) WBPaper00026924
- oma-1 (CCCH-type zinc finger protein oma-1): (allele) WBPaper00005930
